costello
Homo sapiens, Harmonizome dataset GeneRIF Biological Term Annotations

Set type: biological term
Association: gene-biological term associations from literature-supported statements describing functions of genes
Measurement: association by literature curation

Genes (8):
HRAS, MAP2K1, ELN, KRAS, MAP2K2, CHST11, PTPN11, BRAF
